PMC5989375-12920 2018 369 MOESM3 ESM.docx-0-Up-regulated Genes
Homo sapiens, Enrichr library Rummagene signatures

Study: PMC5989375
Set type: gene sets mined from supplementary tables of open-access papers
Resource: https://rummagene.com/

Labelled up (49):
ARL6IP1, ATP1B1, ATR, B3GALNT2, C2CD3, CD22, CD79B, CIRBP, CRPPA, DCAF8, DHX15, EOMES, EPHB1, ERCC2, FCRL1, FCRL2, GOLGB1, HADH, HSD17B11, HSP90AB1, HSP90AB3P, KRI1, MCEE, METTL22, MKLN1,
NAMPT, NIBAN3, PBX4, PITPNM2, PPP3CB, PPP6R3, PRUNE1, RBIS, RFLNB, RPL14, RPL3, RPL7A, RPS6KA4, RPSA, RPSA2, SEC24C, SLC4A4, SLC4A7, SMIM7, SPINT2, TGFBR1, TSPOAP1, USP28, YIF1A
